Relations of Homo sapiens TMED9 in curated interaction databases, through Pathway Commons

TMED9 interacts with ACOX1 (BioGRID) [PMID 22939629]; AQP9 (IntAct/BioGRID) [PMID 32296183]; ARCN1 (IntAct) [PMID 9472029]; ATL1 (IntAct) [PMID 17321752]; BIRC3 (BioGRID) [PMID 30948266]; BRI3BP (BioGRID) [PMID 33961781]; BSG (BioGRID) [PMID 34709727]; CANX (BioGRID) [PMID 35271311]; CCDC47 (BioGRID) [PMID 35271311]; CDC42 (BioGRID) [PMID 31478661]; CDK5RAP3 (IntAct/BioGRID) [PMID 28514442]; CFTR (IntAct) [PMID 36012204]; CHST8 (IntAct/BioGRID) [PMID 26186194, 28514442, 33961781]; CKMT2 (IntAct/BioGRID) [PMID 21988832]; COPA (IntAct) [PMID 9472029]; COPB1 (IntAct) [PMID 9472029]; COPB2 (IntAct/BioGRID) [PMID 9472029, 35271311]; COPG1 (IntAct) [PMID 9472029]; COPZ1 (BioGRID) [PMID 9472029]; CTBP1 (IntAct) [PMID 31041561]; CUL7 (BioGRID) [PMID 24711643]; CYB5R3 (BioGRID) [PMID 31536960]; DDOST (BioGRID) [PMID 35271311]; DDRGK1 (BioGRID) [PMID 32807901]; DDX1 (BioGRID) [PMID 22939629].
TMED9 interacts with DDX54 (IntAct/BioGRID) [PMID 21988832]; DEK (BioGRID) [PMID 22939629]; EIF2S1 (BioGRID) [PMID 22939629]; EMC1 (BioGRID) [PMID 27342126, 33961781]; EMC2 (BioGRID) [PMID 27342126, 33961781]; EMC7 (BioGRID) [PMID 33961781]; ESR1 (IntAct/BioGRID) [PMID 31527615]; ESR2 (BioGRID) [PMID 29509190]; FAF2 (IntAct/BioGRID) [PMID 22119785]; FBXO2 (BioGRID) [PMID 33961781]; FBXO28 (BioGRID) [PMID 33961781]; FGF3 (IntAct/BioGRID) [PMID 28514442, 33961781]; FGFR1 (BioGRID) [PMID 18022941]; FZR1 (BioGRID) [PMID 33306668]; GALT (BioGRID) [PMID 9472029]; GOLGA2 (BioGRID) [PMID 35271311]; GOLGB1 (BioGRID) [PMID 33961781]; GORASP2 (BioGRID) [PMID 35271311]; HADHB (BioGRID) [PMID 31536960]; HDLBP (BioGRID) [PMID 36244648]; HIC2 (BioGRID) [PMID 33961781]; HNRNPH1 (BioGRID) [PMID 26760575]; HSCB (IntAct/BioGRID) [PMID 28380382]; HSPA5 (BioGRID) [PMID 36042349]; HSPA8 (BioGRID) [PMID 32687490].
TMED9 interacts with IFITM3 (IntAct/BioGRID) [PMID 30833792]; IKBKE (IntAct) [PMID 17353931]; ITM2A (IntAct/BioGRID) [PMID 32296183]; JMJD6 (BioGRID) [PMID 33684176]; KCNK3 (IntAct) [PMID 36012204]; KIF14 (BioGRID) [PMID 31586073]; KLF16 (IntAct/BioGRID) [PMID 35140242]; LHX1 (IntAct/BioGRID) [PMID 35140242]; LHX6 (IntAct/BioGRID) [PMID 35140242]; LIPG (IntAct/BioGRID) [PMID 28514442, 33961781]; LMAN1 (BioGRID) [PMID 26344197]; LMBR1L (BioGRID) [PMID 31073040]; LNX1 (BioGRID) [PMID 29121065]; MAN2A1 (BioGRID) [PMID 9472029]; MAPT (IntAct) [PMID 35063084]; MIF (BioGRID) [PMID 35271311]; MMGT1 (BioGRID) [PMID 27342126, 33961781]; MOV10 (BioGRID) [PMID 22658674]; MTF2 (IntAct/BioGRID) [PMID 21988832]; MYC (BioGRID) [PMID 35013218]; NAGLU (BioGRID) [PMID 26344197]; NCAPD3 (IntAct) [PMID 29028794]; NDUFV2 (BioGRID) [PMID 22939629]; NKX2-5 (IntAct/BioGRID) [PMID 35140242]; NMT2 (IntAct/BioGRID) [PMID 21988832].
TMED9 interacts with NOD2 (IntAct/BioGRID) [PMID 30833792]; NONO (BioGRID) [PMID 22939629]; NPC1 (BioGRID) [PMID 33144569]; NR2C2 (BioGRID) [PMID 30463901]; NR3C1 (BioGRID) [PMID 31182584]; NRP1 (BioGRID) [PMID 34709727]; NTRK3 (IntAct/BioGRID) [PMID 35384245]; NXF1 (BioGRID) [PMID 22658674]; OCRL (IntAct) [PMID 25107275]; OPTN (BioGRID) [PMID 31723608]; OST4 (BioGRID) [PMID 35271311]; P2RY6 (IntAct/BioGRID) [PMID 30833792]; P4HB (BioGRID) [PMID 22939629]; PGRMC1 (BioGRID) [PMID 35271311]; PIP5K1A (BioGRID) [PMID 33961781]; PLEKHA4 (BioGRID) [PMID 31091453]; PLPPR2 (IntAct/BioGRID) [PMID 32296183]; PMAIP1 (BioGRID) [PMID 32913203]; PTPN2 (IntAct/BioGRID) [PMID 16595549]; RABAC1 (BioGRID) [PMID 33961781]; RAF1 (BioGRID) [PMID 36244648]; RECQL4 (BioGRID) [PMID 29229926]; RER1 (BioGRID) [PMID 35271311]; RHBDD1 (BioGRID) [PMID 33961781]; RIF1 (BioGRID) [PMID 22939629].
TMED9 interacts with RNF4 (BioGRID) [PMID 29180619]; RUVBL1 (BioGRID) [PMID 22939629]; SDHA (IntAct/BioGRID) [PMID 29128334]; SEC22A (IntAct/BioGRID) [PMID 32296183]; SEC22B (BioGRID) [PMID 22939629]; SEC23A (IntAct) [PMID 9472029]; SEC23B (BioGRID) [PMID 9472029]; SEC61B (BioGRID) [PMID 34079125]; SELENBP1 (BioGRID) [PMID 22939629]; SEPTIN9 (BioGRID) [PMID 22939629]; SERPINH1 (BioGRID) [PMID 22939629]; SF3B1 (BioGRID) [PMID 22939629]; SF3B2 (BioGRID) [PMID 22939629]; SPPL2B (IntAct/BioGRID) [PMID 28514442, 33961781]; STX5 (BioGRID) [PMID 9472029]; SURF4 (IntAct) [PMID 18287528]; TAF15 (BioGRID) [PMID 22939629]; TBC1D15 (BioGRID) [PMID 33961781]; TCTN1 (IntAct/BioGRID) [PMID 26638075]; TCTN3 (IntAct/BioGRID) [PMID 26638075]; TEX101 (IntAct/BioGRID) [PMID 30097533]; TGOLN2 (BioGRID) [PMID 35696571]; THAP8 (IntAct/BioGRID) [PMID 21988832]; TMED1 (BioGRID) [PMID 9472029, 33961781]; TMED10 (IntAct/BioGRID) [PMID 9472029, 10359607, 18287528, 22939629, 26344197, 33961781 and 1 more].
TMED9 interacts with TMED2 (IntAct/BioGRID) [PMID 9472029, 12237308, 18287528, 26344197, 33961781, 35271311]; TMED3 (BioGRID) [PMID 33961781]; TMED4 (BioGRID) [PMID 33961781]; TMED5 (BioGRID) [PMID 33961781]; TMED7 (IntAct/BioGRID) [PMID 10359607, 18287528, 33961781]; TMEM106B (BioGRID) [PMID 33545068]; TMEM161A (BioGRID) [PMID 33961781]; TMEM60 (IntAct/BioGRID) [PMID 32296183]; TOM1L1 (BioGRID) [PMID 33961781]; TOMM22 (BioGRID) [PMID 31536960]; TP53 (BioGRID) [PMID 9472029]; TPT1 (BioGRID) [PMID 28846114]; TRIM25 (BioGRID) [PMID 29117863]; TRIM67 (BioGRID) [PMID 36215168]; UBAC2 (IntAct/BioGRID) [PMID 22119785]; UBL4A (BioGRID) [PMID 23246001]; UNC93B1 (IntAct/BioGRID) [PMID 30833792]; VAPA (BioGRID) [PMID 35271311]; VIRMA (BioGRID) [PMID 29507755]; VRK2 (BioGRID) [PMID 33961781]; WDR5 (BioGRID) [PMID 33022573]; YTHDF1 (BioGRID) [PMID 34133714]; ZRANB1 (BioGRID) [PMID 35944360].